PFOCR Pathway Figure Associations 2024
Organism: Homo sapiens
Source: Harmonizome
Sets of genes/proteins extracted from pathway figures in research publications using optical character recognition, updated for 2024

APC, CD4, IL5 (PMC2857169__F5; NFKB in conventional T-cell activation (Pathway Figure Optical Character Recognition, ))
AATF, AKT1, EIF2A, STAT3, WFS1 (PMC2854298__F8; AATF mediates anti-apoptotic effect of the unfolded protein response through transcriptional regulation of AKT1 (Pathway Figure Optical Character Recognition, ))
CD14, IRAK4, LBP, MYD88, TIRAP, TRAF6 (PMC2754156__F3; LPS signal transduction via the MyD88-dependent pathway (Pathway Figure Optical Character Recognition, ))
BCR, CD40, LTBR, RELA, RELB (PMC3193406__F1; Canonical and non-canonical NFKB signaling pathways (Pathway Figure Optical Character Recognition, ))
ADO, APP, AR, NDP (PMC2798273__F1; Role of CobT in the late steps of AdoCbl biosynthesis (Pathway Figure Optical Character Recognition, ))
FADD, SMG1, TNF, TRAF2 (PMC3122057__F8; Proposed schematic of the roles of NIK and SMG1 in sensitive versus resistant cells in response to SMC and TNFA treatment (Pathway Figure Optical Character Recognition, ))
EGF, JUN, PTEN, SMO, SPR (PMC3077214__F1; Signaling pathway components used to test gene-compound interactions (Pathway Figure Optical Character Recognition, ))
CA1, MSC, NAPA, PGP, POR (PMC2718504__F5; Predicted general metabolism and solute transport in T (Pathway Figure Optical Character Recognition, ))
ECHS1, PDK1, TIGAR (PMC2716801__F1; Schematic illustration of the Warburg effect in tumor cells and in early asymptomatic endothelial cell dysfunction (Pathway Figure Optical Character Recognition, ))
BRAF, GRB2, NF1, NRAS, SOS1, SPRED1 (PMC2743116__F1; Ras/mitogen-activated protein kinase (MAPK) signaling pathway and associated developmental syndromes (indicated by dashed lines) (Pathway Figure Optical Character Recognition, ))
CYP2B6, CYP2C19, CYP2D6, CYP3A4, CYP3A5 (PMC2949659__F1; Tamoxifen metabolic pathway (Pathway Figure Optical Character Recognition, ))
ATF4, BAX, BID, EIF2A, MCL1 (PMC3078187__F1; Signaling Cell Death from the Endoplasmic Reticulum Stress Response (Pathway Figure Optical Character Recognition, ))
MMP2, MMP9, MTOR (PMC2789270__F1; TGFB: A New Role for an Old AktTOR (Pathway Figure Optical Character Recognition, ))
CD14, IK, LBP, TIRAP (PMC3091694__F6; Toll-like Receptor signalling canonical pathway (Pathway Figure Optical Character Recognition, ))
APC, CARD11, CD28, TRAF6 (PMC3032410__F7; Dynamic Distribution of CARD11 at the Immunological Synapse is Regulated by the Inhibitory Kinesin GAKIN (Pathway Figure Optical Character Recognition, ))
IFNAR2, JAK1, PRMT1, STAT1, TYK2 (PMC3185522__F3; HCV induces the over-expression of PP2Ac via an ER stress response pathway (Pathway Figure Optical Character Recognition, ))
ATM, ATR, MDM2, PTEN (PMC2889025__F4; Crosstalk between the PI3K/AKT pathway and p53 activation: Potential stratagies for combined radiosensitization (Pathway Figure Optical Character Recognition, ))
CD38, CDK2, RARA, RXRA (PMC2791157__F3; Decomposition of Gene Expression State Space Trajectories (Pathway Figure Optical Character Recognition, ))
ELK1, FOS, GRB2 (PMC2728430__F1; How ERK1/2 Activation Controls Cell Proliferation and Cell Death Is Subcellular Localization the Answer? (Pathway Figure Optical Character Recognition, ))
PDK1, PTEN, RHEB, TSC1, TSC2 (PMC3031870__F1; MTORC1 and mTORC2 signaling branches (Pathway Figure Optical Character Recognition, ))
AKT1, AKT2, IGF1, PDK1, PDK2, PI3 (PMC316759__F5; Regulation of reproductive growth and metabolism by the DAF-2 insulin receptor-like signaling pathway (Pathway Figure Optical Character Recognition, ))
EGFR, ERBB2, ERBB3, HAS2, HBEGF, NFATC1 (PMC2810618__F8; Signaling network model for heart valve development and remodeling (Pathway Figure Optical Character Recognition, ))
BAG1, CD6, ILK, PTEN, SHE (PMC3251006__F5; ECM-receptor interaction and focal adhesion pathway (Pathway Figure Optical Character Recognition, ))
JAG1, NOTCH1, NOTCH2, NOTCH3, NOTCH4 (PMC2851161__F1; The Notch signaling pathway (Pathway Figure Optical Character Recognition, ))
CD36, DDC, NOX1 (PMC2709429__F11; Production of Superoxide Anions by Keratinocytes Initiates P. acnes-Induced Inflammation of the Skin (Pathway Figure Optical Character Recognition, ))
CTNNB1, EGFR, LRP5, LRP6, NKD2, TGFA (PMC2944186__F1; Convergence between Wnt and EGFR pathways (Pathway Figure Optical Character Recognition, ))
GLI1, REST, SHH (PMC2854301__F9; The Transcriptional Repressor REST/NRSF modulates Hedgehog Signaling (Pathway Figure Optical Character Recognition, ))
CHIT1, IRF4, RELA, TLR2, TRAF3, TRAF6 (PMC3236456__F3; Hypothetical model for a molecular chitinase response to chitin-containing pathogens or particles (Pathway Figure Optical Character Recognition, ))
BAD, CCND1, FOS, MTOR, SRC, STAT3 (PMC3082570__F1; Simultaneous siRNA Targeting of Src and Downstream Signaling Molecules Inhibit Tumor Formation and Metastasis of a Human Model Breast Cancer Cell Line (Pathway Figure Optical Character Recognition, ))
MTOR, RHEB, RPS6, TSC1 (PMC3003620__F1; PI3K/Akt signaling pathway (Pathway Figure Optical Character Recognition, ))
